GO term: negative regulation of MyD88-dependent toll-like receptor signaling pathway
Species: Sus scrofa
Database: Gene Ontology annotations
Description: Any process that stops, prevents, or reduces the frequency, rate, or extent of MyD88-dependent toll-like receptor signaling pathway.
Identifier: GO:0034125
Synonyms: negative regulation of MyD88-dependent TLR signaling pathway; negative regulation of MyD88-dependent toll-like receptor signalling pathway
Parent terms: is a negative regulation of toll-like receptor signaling pathway; is a regulation of MyD88-dependent toll-like receptor signaling pathway
Regulates: negatively regulates MyD88-dependent toll-like receptor signaling pathway
Aspect: biological process
Evidence codes: IEA electronic annotation

Genes annotated directly (3):
- SMAD6 (SMAD family member 6): involved in, IEA
- SMURF2 (SMAD specific E3 ubiquitin protein ligase 2): involved in, IEA
- TGFB1 (transforming growth factor beta 1): involved in, IEA
